Organism: Drosophila melanogaster
Source: Alliance of Genome Resources disease annotations
Evidence codes: IEA electronic annotation

Associated genes (1):
- Xpd (Xeroderma pigmentosum D): implicated via orthology, IEA based on ERCC2 (Hsa)

Disease: cerebrooculofacioskeletal syndrome 2
A cerebrooculofacioskeletal syndrome that has material basis in compound heterozygous mutation in the DNA repair gene XPD (ERCC2) on chromosome 19q13.
Identifier: DOID:0080912
Synonyms: COFS2
Parent terms: is a cerebrooculofacioskeletal syndrome; is a arthrogryposis multiplex congenita; is a intellectual disability; is a cataract; is a Craniofacial Abnormalities
